Organism: Homo sapiens
Source: Harmonizome dataset Reactome Pathways 2024
Set type: pathway
Association: protein-pathway associations from curated pathways
Measurement: association by literature curation

Genes (17):
AKT1 CALM1 CAV1 CYB5B CYGB DDAH1 DNM2 HSP90AA1 LYPLA1 NMT1 NMT2 NOS3 NOSIP NOSTRIN SPR WASL ZDHHC21

Gene set: Metabolism of nitric oxide: NOS3 activation and regulation
Link: https://reactome.org/PathwayBrowser/#/R-HSA-202131
